Organism: Homo sapiens
Source: Harmonizome dataset HMDB Metabolites of Enzymes
Set type: metabolite
Association: protein-metabolite associations by manual literature curation
Measurement: association by literature curation

Genes (34):
LPL, MOGAT3, MTTP, CPT2, PLB1, MOGAT1, APOA5, LIPE, DGAT2, APOC3, PNPLA4, PNLIP, CES1, LIPA, LIPC, APOA1, CPT1B, CETP, LIPF, APOE, APOB, CPT1A, CD36, P4HB, LIPG,
PNLIPRP2, APOA4, DGAT1, MOGAT2, MGLL, PNLIPRP1, SLC27A1, PNPLA3, CEL

Set: TG(22:5(7Z,10Z,13Z,16Z,19Z)/18:4(6Z,9Z,12Z,15Z)/22:6(4Z,7Z,10Z,13Z,16Z,19Z))
Link: http://www.hmdb.ca/metabolites/HMDB55877
